Disease: Eye Diseases, Hereditary
Species: Homo sapiens
Database: Comparative Toxicogenomics Database
Identifier: MESH:D015785

Marker or mechanism genes (5):
- LRP2 (LDL receptor related protein 2): PMID 17632512
- INPP5E (inositol polyphosphate-5-phosphatase E): PMID 19668215
- RLBP1 (retinaldehyde binding protein 1): PMID 16968212
- PLK4 (polo like kinase 4): PMID 25344692
- LRAT (lecithin retinol acyltransferase): PMID 16968212

Therapeutic target genes (1):
- RPE65 (retinoid isomerohydrolase RPE65): PMID 16968212
